Disease: autosomal recessive osteopetrosis 1
Species: Mus musculus
Database: Alliance of Genome Resources disease annotations
Description: An osteopetrosis characterized by autosomal recessive inheritance that has material basis in homozygous or compound heterozygous mutation in the TCIRG1 gene on chromosome 11q13.2.
Identifier: DOID:0110942
Synonyms: Albers-Schonberg Disease, Autosomal Recessive; infantile malignant osteopetrosis 1; Marble Bones, Autosomal Recessive; OPTB1; TCIRG1-RELATED CONDITION; TCIRG1-RELATED DISORDERS
Parent terms: is a autosomal recessive disease; is a osteopetrosis
Evidence codes: IEA electronic annotation; TAS traceable author statement

Associated genes (5):
- Atp6v0a4 (ATPase, H+ transporting, lysosomal V0 subunit A4): implicated via orthology, IEA based on VPH1 (Sce)
- Tcirg1 (T cell, immune regulator 1, ATPase, H+ transporting, lysosomal V0 protein A3): implicated, TAS (Tcirg1<oc>) PMID:10709991; TAS (Tcirg1<tm1Ypl>) PMID:10581033 | implicated via orthology, IEA based on TCIRG1 (Hsa), VPH1 (Sce)
- Ccdc154 (coiled-coil domain containing 154): implicated, TAS (Ccdc154<ntl>) PMID:20121924
- Atp6v0a2 (ATPase, H+ transporting, lysosomal V0 subunit A2): implicated via orthology, IEA based on VPH1 (Sce)
- Atp6v0a1 (ATPase, H+ transporting, lysosomal V0 subunit A1): implicated via orthology, IEA based on VPH1 (Sce)
